ARHGAP6
Homo sapiens, miEAA, miRTarBase mature

microRNAs (14):
- hsa-miR-5006-3p
- hsa-miR-4446-5p
- hsa-miR-5088-3p
- hsa-miR-5692c
- hsa-miR-204-5p
- hsa-miR-623
- hsa-miR-5692b
- hsa-miR-4755-5p
- hsa-miR-374b-5p
- hsa-miR-374a-5p
- hsa-miR-655-3p
- hsa-miR-374c-5p
- hsa-miR-369-3p
- hsa-miR-211-5p
